Relations of Homo sapiens LIN7A in MSigDB transcription factor motif sets, through Pathway Commons

LIN7A has its expression controlled by CDC5L.